# BMP receptor complex

Organism: Gallus gallus
Source: Gene Ontology annotations
Aspect: cellular component
Evidence codes: IBA biological aspect of ancestor; IEA electronic annotation

A protein complex that acts as a receptor for bone morphogenetic proteins (BMPs); a homo- or heterodimer of type I and/or type II BMP receptor subunits.

Genes annotated directly (4):
- ACVRL1 (activin A receptor like type 1): part of, IBA
- ATVR1 (serine/threonine-protein kinase receptor): part of, IBA
- BMP2 (bone morphogenetic protein 2): part of, IEA
- LOC101751669 (hemojuvelin-like): part of, IEA

Identifier: GO:0070724
Synonyms: bone morphogenetic protein receptor complex
Parent terms: is a plasma membrane signaling receptor complex
